Organism: Homo sapiens
Source: Harmonizome dataset NURSA Protein-Protein Interactions
Set type: interacting protein
Association: protein-protein associations by co-occurrence of proteins in complexes recovered using IP-MS
Measurement: protein complex by immuno-precipitation followed by mass spectrometry

Genes (18):
- LOC100130283 (uncharacterized LOC100130283)
- FADD (Fas associated via death domain)
- TRMT112 (tRNA methyltransferase activator subunit 11-2)
- SLC2A4RG (SLC2A4 regulator)
- METTL5 (methyltransferase 5, N6-adenosine)
- P3H1 (prolyl 3-hydroxylase 1)
- TRIM39 (tripartite motif containing 39)
- XPO4 (exportin 4)
- BANP (BTG3 associated nuclear protein)
- SYNE1 (spectrin repeat containing nuclear envelope protein 1)
- SFN (stratifin)
- DNAH5 (dynein axonemal heavy chain 5)
- CDKN2AIP (CDKN2A interacting protein)
- CCAR1 (cell division cycle and apoptosis regulator 1)
- PRPH (peripherin)
- ATR (ATR checkpoint kinase)
- MYH14 (myosin heavy chain 14)
- KIF20A (kinesin family member 20A)

Set: PTBP2
polypyrimidine tract binding protein 2. The protein encoded by this gene binds to intronic polypyrimidine clusters in pre-mRNA molecules and is implicated in controlling the assembly of other splicing-regulatory proteins. This protein is very similar to the polypyrimidine tract binding protein (PTB) but most of its isoforms are expressed primarily in the brain. Alternative splicing results in multiple transcript variants. [provided by RefSeq, Jul 2014] (NCBI Entrez Gene Database, 58155)
Link: http://www.ncbi.nlm.nih.gov/gene/58155
